Organism: Homo sapiens
Source: ChEA3 tissue library, cervix
Content: genes co-expressed with the factor in samples of this tissue

Co-expressed genes (300):
ARID3A LIPH HOXA5 EYA1 SDC3 AHDC1 ALOX5 RPS6KA6 GALM DOCK2 PLAC8 DOCK8 PDGFA MAFB PNRC1 CAMK2B KCNJ3 NCOA1 GRM3 TMBIM4 TNFSF13B DHRS3 PECAM1 RP11-38O23.4 SLU7
CCR6 POU2F2 SERPINB9 MAFF GPR85 ZPR1 NEUROD2 FCGRT RP11-113I24.1 LY9 AL513523.1 AL513523.2 PRKCB GLRX SCYL3 BTBD9 SINHCAFP3 CHST5 QPCT FGF23 COMMD6 SOX11 CKLF-CMTM1 OTUD1 MTIF3
RGS1 CD48 FERMT3 RALYL TRBC2 CASP4 CYTIP CD226 RASSF5 TLR8 CMTM7 Z97634.3 EREG ZNF414 FCGR2B NLRP3 RPS27L AOAH PDE4B LPAR6 PSENEN PTPRC ATP6V0E1 CD47 FGL2
RP11-139K1.2 TLR4 CD300E CARD16 CD53 SDCBP LY86 BST1 TREM1 CSF2RB GPR183 PEAK3 CADM1 GBP2 GPR84 GAPT PIK3R5 SELENOH GMFG PIK3AP1 RBPJ CTSS RHOH PLAUR ZNF302
BNIP3L TMSB4XP4 TIMP1 CNOT4 NAMPT SELENOK HLA-DMA NEDD4L CD3D PILRA LYZ HSD17B11 EAF2 CLEC7A RIPOR2 CTB-63M22.1 CPB1 FCGR3A C2orf76 RNASE6 S100B GK CCL3 STX11 C1orf162
TAX1BP1 LCP1 EIF1B LILRA3 LRG1 DNMT3A ZFP36 MS4A7 MS4A6A CYRIA TM6SF1 MXD1 NPL TBXAS1 SLITRK2 AC073055.2 SEMA4A CCDC69 LPAR4 TNF ATAD3C LAIR1 RASGEF1B KCNJ2 RP11-771F20.1
AMZ2P1 ATP5PF UBTFL9 CCR4 CD69 RGS2 RNF130 S100A12 FCAR ETV6 RP11-217O12.1 ITGB2 COX17 RTN1 HS3ST3B1 ZEB2 AK9 ADGRE3 CASP1 TAOK3 CLEC12A ITGAX SLA MTHFS BMPR1B
TMEM35B KMT2E RUNX3 ZNF747 IDO2 CCNB3P1 AC090498.1 HLA-DPB1 VAMP8 EVI2A TMEM71 CCL3L3 CD52 NOD2 G0S2 AL592183.1 WASHC3 IL10RB TYROBP LY96 MAEA FPR2 CYBB MS4A4A FCN1
LCMT2 CD68 RPS23P7 CH17-60O17.11 IGHVII-44-2D SCARF1 S100A8 RPL7P50 DOCK10 CLEC4D DNAJC15 AIF1 SERPINB8 CHURC1-FNTB GIMAP4 MGST2 CXCL14 TNFAIP8 CFP ARHGDIB MRPL33 NCF2 EVI2B LCK PCDHA5
PLEK CLEC2B CPPED1 TASL PDCL3 CALCRL AC090602.2 IL5RA IL1B AQP9 BCL2A1 RPL36AL GCNT4 PLEKHA3 IRF8 LPXN NUB1 PTGIR TLR1 GIMAP7 GABBR2 MGAT4A FBP1 TNRC6C LCP2
ZRSR2 RP11-49K24.6 IFNGR1 AC016708.2 N4BP2L1 MVP CTSW STX8 TANK ALOX5AP FNBP1 HAVCR2 SLC9A4 PIK3CG CLEC4E AC016739.2 CSF2RA RP11-706O15.8 AARD HCK LST1 GPR34 IKZF1 LSM3 AC091633.2
CD1C FCER1A FGR RPL36A-HNRNPH2 ADAMDEC1 ZMAT5 DNAJB9 MR1 HLA-DMB FBXO33 TMSB4X MPHOSPH8 RNASET2 SLC15A3 CD4 DHRS7 CORO1A TLR10 ATP5F1A SLC11A1 SELPLG TRIM38 PNPLA8 APOBEC3D VNN2

Transcription factor: PRDM1 (PR/SET domain 1)
